Short QT Syndrome 1
Homo sapiens, DisGeNET, curated associations

UMLS: C1865020
Class: Disease or Syndrome

Associated genes (4):
- KCNH2 (potassium voltage-gated channel subfamily H member 2): score 0.92; CTD, GENOMICS_ENGLAND, ORPHANET, UNIPROT; 6 papers
- CACNA2D1 (calcium voltage-gated channel auxiliary subunit alpha2delta 1): score 0.30; ORPHANET; 1 papers
- KCNJ2 (potassium inwardly rectifying channel subfamily J member 2): score 0.30; ORPHANET; 1 papers
- KCNQ1 (potassium voltage-gated channel subfamily Q member 1): score 0.30; ORPHANET; 2 papers
